Organism: Homo sapiens
Source: DrugCentral

Targets (4):
- ABCB1 (ATP binding cassette subfamily B member 1): transporter
- CYP2C9 (cytochrome P450 family 2 subfamily C member 9): pIC50 5; enzyme
- NR3C1 (nuclear receptor subfamily 3 group C member 1): pKi 8.057; nuclear hormone receptor
- PGR (progesterone receptor): agonist; mechanism of action; nuclear hormone receptor

Compound: megestrol acetate
